HPO Gene-Disease Associations
Organism: Homo sapiens
Source: Harmonizome
Phenotype-causing gene mutations of human phenotypes from disease knowledgebases

## labial pseudohypertrophy
Genes: LMNA

## streak ovary
A developmental disorder characterized by the progressive loss of primordial germ cells in the developing ovaries of an embryo, leading to hypoplastic ovaries composed of wavy connective tissue with occasional clumps of granulosa cells, and frequently mesonephric or hilar cells. (Human Phenotype Ontology, HP_0010464)
Genes: DHH

## irregularly spaced teeth
Irregular distribution of the teeth along the dental arch, i.e., and irregular spatial pattern of teeth. (Human Phenotype Ontology, HP_0006316)
Genes: COL1A1, COL5A1, COL5A2

## flattened metacarpal heads
Abnormally flat shape of the heads of the metacarpal bones. (Human Phenotype Ontology, HP_0011909)
Genes: PRG4

## epididymitis
Genes: BTK, UNG

## straight clavicles
An abnormally straight configuration of the clavicle, a tubular bone which normally is doubly curved . (Human Phenotype Ontology, HP_0006587)
Genes: AMER1, HOXD13, PCNT

## enuresis nocturna
Enuresis occurring during sleeping hours. (Human Phenotype Ontology, HP_0010677)
Genes: SLC5A2

## flexion limitation of toes
Limitation of the ability to bend the toes. (Human Phenotype Ontology, HP_0008116)
Genes: HNRNPDL

## superficial thrombophlebitis
Inflammation of a superficial vein associated with venous thrombosis (blood clot formation within the vein). (Human Phenotype Ontology, HP_0002638)
Genes: PROC, PROS1

## epileptic spasms
A sudden flexion, extension or mixed extension-flexion of predominantly proximal and truncal muscles which is usually more sustained than a myoclonic movement but not as sustained as a tonic seizure. (Human Phenotype Ontology, HP_0011097)
Genes: CDKL5, SCN8A, ST3GAL3, STXBP1, TSC1, TSC2

## protein avoidance
Genes: ASL, ASS1, CPS1, OTC, SLC25A15

## adrenocortical adenoma
An adrenal adenoma that is a benign tumor of the adrenal cortex. (Human Disease Ontology, DOID_0050891)
Genes: APC, MEN1

## neurogenic bladder
Genes: ARNT2, GBE1, GJA1, MNX1, VANGL1, WFS1

## sea-blue histiocytosis
An abnormality of macrophages, also known as histiocytes, in which the cells take on a sea blue appearance due to abnormally increased lipid content. (Human Phenotype Ontology, HP_0001982)
Genes: GLB1, NPC1, NPC2, SMPD1

## urinary excretion of sialylated oligosaccharides
Excretion of oligosaccharides conjugated to sialic acid in the urine. (Human Phenotype Ontology, HP_0012061)
Genes: NEU1

## hyperornithinemia
Increased concentration of ornithine in the blood. (Human Phenotype Ontology, HP_0012026)
Genes: SLC25A15

## hypothalamic hypothyroidism
A type of hypothyroidism that results from a defect in thyrotropin-releasing hormone activity. (Human Phenotype Ontology, HP_0008237)
Genes: TRH

## prominent scalp veins
Genes: ANTXR1, PTDSS1

## impacted tooth
A tooth that has not erupted because of local impediments (overcrowding or fibrous gum overgrowth). (Human Phenotype Ontology, HP_0011079)
Genes: FLNA, HOXD13

## blurred vision
Lack of sharpness of vision resulting in the inability to see fine detail. (Human Phenotype Ontology, HP_0000622)
Genes: ATP1A2, COL4A1, KCNA1, MAPT, SCN9A, TACSTD2

## ligamentous laxity
Genes: B3GAT3, COMP, RYR1, SERPINF1

## ectopic supraventricular rhythms
Genes: GJA5

## acroosteolysis (feet)
Genes: COL3A1, LMNA, NOTCH2, WNK1, ZMPSTE24

## hypokalemic hypochloremic metabolic alkalosis
Genes: BSND, CLCNKA, CLCNKB

## prominent epicanthal folds
Genes: ACTB, GJA1, PEX3

## elevated 8(9)-cholestenol
Genes: EBP, NSDHL

## mandibular osteomyelitis
Genes: CLCN7, TNFSF11

## iritis
Genes: NOD2

## band keratopathy
OMIM mapping confirmed by DO. [SN]. (Human Disease Ontology, DOID_11164)
Genes: COL18A1, JAG1, NOD2, SLC4A4

## pituitary hypothyroidism
A type of hypothyroidism that results from a defect in thyroid-stimulating hormone secretion. (Human Phenotype Ontology, HP_0008245)
Genes: ARNT2, LEPR

